# succinate-semialdehyde dehydrogenase [NAD(P)+] activity

Organism: Candida parapsilosis CDC317
Source: Gene Ontology annotations
Aspect: molecular function
Evidence codes: IEA electronic annotation

Catalysis of the reaction: succinate semialdehyde + NAD(P)+ + H2O = succinate + NAD(P)H + H+.

Genes annotated directly (1):
- UGA2 (Uga2p): enables, IEA

Identifier: GO:0009013
Parent terms: is a oxidoreductase activity, acting on the aldehyde or oxo group of donors, NAD or NADP as acceptor
